embryo osmotic pressure sensitive early emb WBPhenotype:0001177
Caenorhabditis elegans, WormEnrichr library Phenotypes WormBase 2018

Set type: genes associated with a phenotype

Genes (22):
chs-1 emb-27 rpt-2 puf-3 ptr-2 perm-1 memi-3 cal-6 ify-1 plk-1 cpg-1 atad-3 gfat-2 rpn-7 cyp-31A2 sds-22 rpt-5 ran-1 cdk-1 rpn-3 nud-1 cpg-2
